Fuchs' endothelial dystrophy
Xenopus tropicalis, Alliance of Genome Resources disease annotations

A corneal dystrophy characterized by accumulation of focal outgrowths (guttae) and thickening of Descemet's membrane, leading to corneal edema and loss of vision.

Identifier: DOID:11555
Synonyms: FCED; Fuch's endothelial dystrophy; Fuch endothelial dystrophy; Fuchs atrophy; Fuchs corneal dystrophy; Fuchs dystrophy
Parent terms: is a corneal endothelial dystrophy
Evidence codes: IEA electronic annotation

Associated genes (16):
- agbl1 (AGBL carboxypeptidase 1): implicated via orthology, IEA based on AGBL1 (Hsa)
- c3 (complement C3): marker via orthology, IEA based on C3 (Hsa)
- cdkn1a (cyclin-dependent kinase inhibitor 1A): marker via orthology, IEA based on CDKN1A (Hsa)
- clu (clusterin): marker via orthology, IEA based on CLU (Hsa)
- col8a2 (collagen, type VIII, alpha 2): implicated via orthology, IEA based on COL8A2 (Hsa), Col8a2 (Mmu)
- LOC100491968 (complement C3): marker via orthology, IEA based on C3 (Hsa)
- LOC100492134 (complement C3): marker via orthology, IEA based on C3 (Hsa)
- LOC100492966 (A.superbus venom factor 1): marker via orthology, IEA based on C3 (Hsa)
- LOC100497762 (complement C3): marker via orthology, IEA based on C3 (Hsa)
- LOC100497914 (complement C3): marker via orthology, IEA based on C3 (Hsa)
- LOC101734099 (complement C3): marker via orthology, IEA based on C3 (Hsa)
- LOC108646250 (complement C3): marker via orthology, IEA based on C3 (Hsa)
- loxhd1 (lipoxygenase homology PLAT domains 1): implicated via orthology, IEA based on LOXHD1 (Hsa)
- slc4a11 (solute carrier family 4 member 11): implicated via orthology, IEA based on SLC4A11 (Hsa)
- tcf4 (transcription factor 4): implicated via orthology, IEA based on TCF4 (Hsa)
- zeb1 (zinc finger E-box binding homeobox 1): implicated via orthology, IEA based on ZEB1 (Hsa)
